C17orf58
Homo sapiens, miEAA, miRTarBase mature

microRNAs (13):
- hsa-miR-8066
- hsa-miR-215-5p
- hsa-let-7g-3p
- hsa-miR-1282
- hsa-miR-671-5p
- hsa-miR-4668-3p
- hsa-let-7a-2-3p
- hsa-miR-3662
- hsa-miR-5707
- hsa-miR-5585-3p
- hsa-miR-3163
- hsa-miR-29b-1-5p
- hsa-miR-192-5p
